Set: PMC6406032 F2
Species: Homo sapiens
Database: Enrichr library PFOCR Pathways 2023
Study: PMC6406032
Set type: genes read from a pathway figure of a published paper
Resource: https://pfocr.wikipathways.org/

Genes (11):
TGFB1, TRPC1, TRPC3, TRPC4, TRPC6, TRPM6, TRPM7, TRPV1, TRPV2, TRPV3, TRPV4
